Cell type: Cardiomyocytes, Heart
Species: Homo sapiens
Database: ScType database
Tissue: Heart

Expressed markers (15):
- CTD-2552K11.2
- FABP2 (fatty acid binding protein 2)
- UGT2B4 (UDP glucuronosyltransferase family 2 member B4)
- EPN3 (epsin 3)
- HHATL (hedgehog acyltransferase like)
- AC009878.2
- PRSS42P (serine protease 42, pseudogene)
- RP11-406O23.2
- AC018464.3
- RNA5SP327 (RNA, 5S ribosomal pseudogene 327)
- WI2-1896O14.1
- RP11-439H8.4
- Y_RNA
- RP11-461A8.4
- BMP10 (bone morphogenetic protein 10)
